Organism: Caenorhabditis elegans
Source: TransmiR v3, ChIP-seq

Level 1: binding at a predicted promoter (1):
cel-mir-249

Transcription factor: unc-39 (Homeobox protein unc-39)
